Organism: Mus musculus
Source: Gene Ontology annotations
Aspect: biological process
Evidence codes: ISO sequence orthology

Genes annotated directly (1):
- Gnao1 (guanine nucleotide binding protein, alpha O): involved in, ISO

Further genes annotated to more specific terms (3):
- Htr2b
- Mbd2 (methyl-CpG binding domain protein 2)
- Tgm2 (transglutaminase 2, C polypeptide)

GO term: response to serotonin
Any process that results in a change in state or activity of a cell or an organism (in terms of movement, secretion, enzyme production, gene expression, etc.) as a result of a serotonin stimulus.
Identifier: GO:1904014
Parent terms: is a response to monoamine; is a response to oxygen-containing compound
Child terms with annotated genes: cellular response to serotonin (3)
